Organism: Drosophila melanogaster
Source: FlyBase gene groups

Members (4):
- Col4a1 (Collagen type IV alpha 1)
- prc (pericardin)
- vkg (viking)
- Mp (Multiplexin)

Gene group: Collagens (COL)
Identifier: FBgg0001185
